GO term: FAD transmembrane transporter activity
Species: Saccharomyces cerevisiae S288C
Database: Gene Ontology annotations
Description: Enables the directed movement of flavin-adenine dinucleotide (FAD) from one side of a membrane to the other. FAD forms the coenzyme of the prosthetic group of various flavoprotein oxidoreductase enzymes, in which it functions as an electron acceptor by being reversibly converted to its reduced form.
Identifier: GO:0015230
Synonyms: flavin adenine dinucleotide transmembrane transporter activity; flavin-adenine dinucleotide transmembrane transporter activity
Parent terms: is a nucleotide transmembrane transporter activity
Aspect: molecular function
Evidence codes: IBA biological aspect of ancestor; IMP mutant phenotype; ISS sequence or structural similarity

Genes annotated directly (5):
- YOR365C (putative flavin adenine dinucleotide transporter): enables, IBA
- FLC1 (flavin adenine dinucleotide transporter): enables, IMP PMID:16717099; IBA
- FLC2 (flavin adenine dinucleotide transporter FLC2): enables, IMP PMID:16717099; IBA
- FLX1 (flavin adenine dinucleotide transporter FLX1): enables, IMP PMID:14555654; IMP PMID:8631763; IBA
- FLC3 (putative flavin adenine dinucleotide transporter): enables, IBA; ISS PMID:16717099
